Organism: Homo sapiens
Source: Harmonizome dataset DisGeNET Gene-Disease Associations
Set type: disease
Association: gene-disease associations curated from genetic association studies
Measurement: genetic association by data aggregation from genome-wide association and other genetic association studies

Genes (17):
- ATP1A2 (ATPase Na+/K+ transporting subunit alpha 2)
- CHRNA4 (cholinergic receptor nicotinic alpha 4 subunit)
- CHRNA7 (cholinergic receptor nicotinic alpha 7 subunit)
- CSTB (cystatin B)
- EFHC1 (EF-hand domain containing 1)
- GALE (UDP-galactose-4-epimerase)
- KCNQ2 (potassium voltage-gated channel subfamily Q member 2)
- KCNQ3 (potassium voltage-gated channel subfamily Q member 3)
- LGI4 (leucine rich repeat LGI family member 4)
- MC3R (melanocortin 3 receptor)
- PRRT2 (proline rich transmembrane protein 2)
- SCN1A (sodium voltage-gated channel alpha subunit 1)
- SCN1B (sodium voltage-gated channel beta subunit 1)
- SCN2A (sodium voltage-gated channel alpha subunit 2)
- SCN8A (sodium voltage-gated channel alpha subunit 8)
- SLC5A11 (solute carrier family 5 member 11)
- WASF2 (WASP family member 2)

Set: Familial Benign Neonatal Epilepsy
Link: https://www.disgenet.org/browser/0/1/0/C0220669
